meiosis II
Schizosaccharomyces pombe, Gene Ontology annotations

The second nuclear division of meiosis, in which the two chromatids in each chromosome are separated, resulting in four daughter nuclei from the two nuclei produced in meiosis II.

Identifier: GO:0007135
Synonyms: meiosis II nuclear division
Parent terms: is a meiosis II cell cycle process; is a meiotic nuclear division
Child terms with annotated genes: meiotic sister chromatid segregation (5)
Aspect: biological process
Evidence codes: IMP mutant phenotype; NAS non-traceable author statement

Genes annotated directly (3):
- spo4 (serine/threonine protein kinase (DDK family) Spo4): involved in, NAS PMID:11739743; IMP PMID:23370392
- spo5 (meiotic RNA-binding protein 1): involved in, IMP (happens during meiosis II cell cycle phase) PMID:1417417
- spo6 (Spo4-Spo6 kinase complex regulatory subunit Spo6): involved in, IMP PMID:10886372; NAS PMID:11739743; IMP PMID:23370392

Complexes and other annotated entities (1):
- spo4-spo6 meiosis-specific protein kinase complex: involved in, NAS PMID:11739743

Further genes annotated to more specific terms (5):
csm1, hrk1, mde4, pds5, sgo1
